membrane depolarization during action potential
Homo sapiens, miEAA, miRPathDB GO Biological process mature

microRNAs (3):
hsa-miR-1-3p hsa-miR-133a-3p hsa-miR-133b
